Regulator: Aebp1 (AE binding protein 1)
Species: Mus musculus
Database: RegNetwork

Targets (2):
Gmeb2 Nfe2
